Organism: Homo sapiens
Source: Gene Ontology annotations
Aspect: biological process
Evidence codes: IDA direct assay; IEA electronic annotation; IMP mutant phenotype; ISS sequence or structural similarity

Genes annotated directly (5):
- DDR2 (discoidin domain receptor tyrosine kinase 2): involved in, IMP PMID:30449416
- GPNMB (glycoprotein nmb): involved in, IDA (occurs in brain) PMID:25010402; IEA
- CST3 (cystatin C): involved in, IMP PMID:10545518
- HAND2 (heart and neural crest derivatives expressed 2): involved in, IDA (occurs in heart ventricle wall; occurs in heart left ventricle) PMID:24161931
- THBS4 (thrombospondin 4): involved in, ISS; IEA

Further genes annotated to more specific terms (76):
- PPARG (peroxisome proliferator activated receptor gamma)
- DEF8 (differentially expressed in FDCP 8 homolog)
- GPR137 (G protein-coupled receptor 137)
- MIR34B (microRNA 34b)
- MIR17 (microRNA 17)
- PRKCA (protein kinase C alpha)
- SFRP1 (secreted frizzled related protein 1)
- MIR20A (microRNA 20a)
- CARTPT (CART prepropeptide)
- FLT4 (fms related receptor tyrosine kinase 4)
- KISS1 (KiSS-1 metastasis suppressor)
- DCSTAMP (dendrocyte expressed seven transmembrane protein)
- SLC4A2 (solute carrier family 4 member 2)
- KISS1R (KISS1 receptor)
- SPP1 (secreted phosphoprotein 1)
- S1PR1 (sphingosine-1-phosphate receptor 1)
- LEP (leptin)
- LEPR (leptin receptor)
- MC4R (melanocortin 4 receptor)
- HRG (histidine rich glycoprotein)
- GREM1 (gremlin 1, DAN family BMP antagonist)
- P2RX7 (purinergic receptor P2X 7)
- ADAM8 (ADAM metallopeptidase domain 8)
- BGLAP (bone gamma-carboxyglutamate protein)
- IL18 (interleukin 18)
- ROCK2 (Rho associated coiled-coil containing protein kinase 2)
- MIR214 (microRNA 214)
- BCR (BCR activator of RhoGEF and GTPase)
- MIR34A (microRNA 34a)
- MIR195 (microRNA 195)
- ITGB1 (integrin subunit beta 1)
- CSK (C-terminal Src kinase)
- MIR27B (microRNA 27b)
- TMEM64 (transmembrane protein 64)
- MDK (midkine)
- DLK1 (delta like non-canonical Notch ligand 1)
- TNFAIP3 (TNF alpha induced protein 3)
- IL6 (interleukin 6)
- IL15 (interleukin 15)
- ITGB3 (integrin subunit beta 3)
- RUNX1 (RUNX family transcription factor 1)
- CALCA (calcitonin related polypeptide alpha)
- UBASH3B (ubiquitin associated and SH3 domain containing B)
- MIR199A1 (microRNA 199a-1)
- SRC (SRC proto-oncogene, non-receptor tyrosine kinase)
- IL12B (interleukin 12B)
- ROCK1 (Rho associated coiled-coil containing protein kinase 1)
- GATA4 (GATA binding protein 4)
- MIR143 (microRNA 143)
- NF1 (neurofibromin 1)
- TNFRSF11A (TNF receptor superfamily member 11a)
- SUCO (SUN domain containing ossification factor)
- PDK4 (pyruvate dehydrogenase kinase 4)
- CSF1R (colony stimulating factor 1 receptor)
- PLEKHM1 (pleckstrin homology and RUN domain containing M1)
- TMBIM1 (transmembrane BAX inhibitor motif containing 1)
- SIGLEC15 (sialic acid binding Ig like lectin 15)
- TMEM119 (transmembrane protein 119)
- CEACAM1 (CEA cell adhesion molecule 1)
- IL21 (interleukin 21)
- CD38 (CD38 molecule)
- ARAP1 (ArfGAP with RhoGAP domain, ankyrin repeat and PH domain 1)
- TGFB1 (transforming growth factor beta 1)
- SYT7 (synaptotagmin 7)
- IL23A (interleukin 23 subunit alpha)
- GPR137B (G protein-coupled receptor 137B)
- IL2 (interleukin 2)
- SYK (spleen associated tyrosine kinase)
- MIR16-1 (microRNA 16-1)
- DUSP18 (dual specificity phosphatase 18)
- MIR34C (microRNA 34c)
- MIR15B (microRNA 15b)
- MIR29B1 (microRNA 29b-1)
- INPP5D (inositol polyphosphate-5-phosphatase D)
- RUFY4 (RUN and FYVE domain containing 4)
- TNFSF11 (TNF superfamily member 11)

GO term: regulation of tissue remodeling
Any process that modulates the frequency, rate, or extent of tissue remodeling.
Identifier: GO:0034103
Synonyms: regulation of tissue remodelling
Parent terms: is a regulation of multicellular organismal process
Regulates: regulates tissue remodeling
Child terms with annotated genes: negative regulation of tissue remodeling (21); positive regulation of tissue remodeling (22); regulation of bone remodeling (46); regulation of blood vessel remodeling (12); regulation of connective tissue replacement (14)
